TG(20:2n6/20:4(8Z,11Z,14Z,17Z)/22:6(4Z,7Z,10Z,13Z,16Z,19Z))
Homo sapiens, Harmonizome dataset HMDB Metabolites of Enzymes

Link: http://www.hmdb.ca/metabolites/HMDB53600
Set type: metabolite
Association: protein-metabolite associations by manual literature curation
Measurement: association by literature curation

Genes (34):
- APOA1 (apolipoprotein A1)
- APOA4 (apolipoprotein A4)
- APOA5 (apolipoprotein A5)
- APOB (apolipoprotein B)
- APOC3 (apolipoprotein C3)
- APOE (apolipoprotein E)
- CD36 (CD36 molecule (CD36 blood group))
- CEL (carboxyl ester lipase)
- CES1 (carboxylesterase 1)
- CETP (cholesteryl ester transfer protein)
- CPT1A (carnitine palmitoyltransferase 1A)
- CPT1B (carnitine palmitoyltransferase 1B)
- CPT2 (carnitine palmitoyltransferase 2)
- DGAT1 (diacylglycerol O-acyltransferase 1)
- DGAT2 (diacylglycerol O-acyltransferase 2)
- LIPA (lipase A, lysosomal acid type)
- LIPC (lipase C, hepatic type)
- LIPE (lipase E, hormone sensitive type)
- LIPF (lipase F, gastric type)
- LIPG (lipase G, endothelial type)
- LPL (lipoprotein lipase)
- MGLL (monoglyceride lipase)
- MOGAT1 (monoacylglycerol O-acyltransferase 1)
- MOGAT2 (monoacylglycerol O-acyltransferase 2)
- MOGAT3 (monoacylglycerol O-acyltransferase 3)
- MTTP (microsomal triglyceride transfer protein)
- P4HB (prolyl 4-hydroxylase subunit beta)
- PLB1 (phospholipase B1)
- PNLIP (pancreatic lipase)
- PNLIPRP1 (pancreatic lipase related protein 1)
- PNLIPRP2 (pancreatic lipase related protein 2 (gene/pseudogene))
- PNPLA3 (patatin like domain 3, 1-acylglycerol-3-phosphate O-acyltransferase)
- PNPLA4 (patatin like domain 4, phospholipase and triacylglycerol lipase)
- SLC27A1 (solute carrier family 27 member 1)
